Organism: Mus musculus
Source: miEAA, GO Annotations indirect mature

microRNAs (17):
mmu-miR-3081-3p, mmu-miR-677-5p, mmu-miR-466l-5p, mmu-miR-2139, mmu-miR-136-5p, mmu-miR-466k, mmu-miR-301b-3p, mmu-miR-223-3p, mmu-miR-324-3p, mmu-miR-199a-5p, mmu-miR-466d-5p, mmu-miR-9-5p, mmu-miR-17-5p, mmu-miR-29b-3p, mmu-miR-29a-3p, mmu-miR-466i-5p, mmu-miR-541-5p

microRNA set: MHC class II protein binding (GO:0042289)
